# bitter taste receptor activity

Organism: Homo sapiens
Source: Harmonizome dataset GO Molecular Function Annotations 2025
Set type: molecular function
Association: gene-molecular function associations from curated gene annotations
Measurement: association by literature curation

Combining with soluble bitter compounds to initiate a change in cell activity. These receptors are responsible for the sense of bitter taste. (Gene Ontology, GO_0033038)

Genes (24):
- TAS2R40 (taste 2 receptor member 40)
- TAS2R1 (taste 2 receptor member 1)
- TAS2R41 (taste 2 receptor member 41)
- TAS2R4 (taste 2 receptor member 4)
- TAS2R14 (taste 2 receptor member 14)
- TAS2R10 (taste 2 receptor member 10)
- TAS2R39 (taste 2 receptor member 39)
- TAS2R38 (taste 2 receptor member 38)
- TAS2R8 (taste 2 receptor member 8)
- TAS2R30 (taste 2 receptor member 30)
- TAS2R46 (taste 2 receptor member 46)
- TAS2R3 (taste 2 receptor member 3)
- TAS2R31 (taste 2 receptor member 31)
- TAS2R5 (taste 2 receptor member 5)
- TAS2R16 (taste 2 receptor member 16)
- TAS2R19 (taste 2 receptor member 19)
- TAS2R42 (taste 2 receptor member 42)
- TAS2R50 (taste 2 receptor member 50)
- TAS2R60 (taste 2 receptor member 60)
- TAS2R43 (taste 2 receptor member 43)
- TAS2R45 (taste 2 receptor member 45)
- TAS2R7 (taste 2 receptor member 7)
- TAS2R13 (taste 2 receptor member 13)
- TAS2R9 (taste 2 receptor member 9)

Link: http://amigo.geneontology.org/amigo/term/GO:0033038
